Gene set: PMC6347712-pnas.1812449116.sd06.xlsx-iPSC IRF7 48H Rest RNAExpress-Gene IRF7
Species: Homo sapiens
Database: Enrichr library Rummagene transcription factors
Study: PMC6347712
Set type: gene sets mined from supplementary tables of open-access papers
Resource: https://rummagene.com/

Genes (1925):
AADACL3, AARS1, AASS, ABAT, ABCA3, ABCA7, ABCD3, ABCG2, ABR, ABTB2, ACAA1, ACACA, ACAD8, ACADSB, ACAP3, ACAT2, ACBD7, ACER3, ACHE, ACOT7, ACOXL, ACSL4, ACSS2, ACTA1, ACTA2,
ACTG2, ACTN1, ACTN3, ACTN4, ACTR1A, ACTR3, ACTR5, ADAM19, ADAM9, ADAMTS1, ADAMTS12, ADAMTS20, ADAMTS9, ADCY1, ADCY2, ADCY5, ADCYAP1R1, ADD1, ADD2, ADGRA2, ADGRD1, ADGRG2, ADGRL4, ADGRV1, ADRA2A,
ADRA2B, ADRM1, ADSL, ADSS1, ADSS2, AEBP2, AEN, AFAP1, AFG3L2, AFP, AGO1, AGRN, AHCY, AJAP1, AJUBA, AK5, AK7, AKAP1, AKAP9, AKR1B1, AKT1, ALDH1A3, ALDH6A1, ALOX5, ALPG,
ALPI, ALPP, ALYREF, AMOT, AMOTL1, AMPD2, ANK3, ANKRD1, ANKRD12, ANKRD33B, ANLN, ANO6, ANP32A, ANP32CP, ANTXR2, ANXA1, ANXA2, ANXA2P2, ANXA3, ANXA5, ANXA6, AOC3, AP1G2, AP1M1, AP1M2,
AP2A1, AP2S1, AP3B1, APAF1, APEX1, APH1B, APLN, APLP2, APMAP, APOE, APOM, APP, ARAP3, ARF3, ARFGEF2, ARFGEF3, ARGLU1, ARHGAP1, ARHGAP10, ARHGAP21, ARHGDIA, ARHGEF19, ARHGEF4, ARHGEF9, ARID1A,
ARID2, ARID3A, ARID3B, ARID5A, ARIH2, ARL4C, ARMC6, ARMH4, ARPC1B, ARPC5, ARPC5L, ARRB1, ASCC3, ASH1L, ASH2L, ASPNAT, ASS1, ASTN1, ASXL1, ATAD5, ATCAY, ATF4, ATF7IP, ATM, ATOSB,
ATP11A, ATP12A, ATP1A2, ATP1A3, ATP2A3, ATP6V0E1, ATPAF1, ATRN, AURKA, AUTS2, AZIN1, B3GNT9, B4GALT4, BAG2, BAMBI, BAX, BAZ1A, BAZ2B, BBS9, BCAR1, BCAR3, BCAT2, BCKDHA, BCKDHB, BCL2,
BCL2L1, BCL2L11, BCL6B, BCL9L, BCOR, BCR, BEND3, BGN, BICD2, BLCAP, BLTP1, BLTP2, BMAL2, BMF, BMP1, BMP4, BMP7, BNC2, BNIP3L, BNIPL, BOC, BOP1, BPTF, BRD2, BRI3BP,
BRMS1, BRSK1, BRWD1, BTBD10, BTBD3, BTD, BTG2, BTG3, BUB1, BZW1, C1GALT1, C1R, C2CD3, C3, CACHD1, CACNA1C, CACNA1F, CACNA2D2, CACNG7, CADM1, CADM2, CALB1, CALM1, CALR, CAMK2D,
CAMLG, CAP1, CAP2, CAPN2, CAPN5, CARD11, CARMIL2, CARS1, CASK, CASP3, CBLC, CBR1, CBX2, CCDC149, CCDC160, CCDC186, CCDC50, CCDC80, CCDC86, CCN1, CCN2, CCNB1, CCNB1IP1, CCND2, CCND3,
CCT5, CD24, CD248, CD4, CD44, CD55, CD59, CD72, CD74, CD99, CDA, CDC20, CDC23, CDC25B, CDC42, CDC42BPA, CDC42EP1, CDC42EP3, CDC6, CDCA3, CDH1, CDH13, CDH2, CDK18, CDK19,
CDK2AP2, CDKN2A, CDKN2B, CDO1, CDON, CDS2, CDYL, CELF5, CELSR1, CEP44, CEP55, CFL1, CFLAR, CGNL1, CHCHD2, CHCHD2P9, CHD1L, CHD7, CHD9, CHGA, CHMP2A, CHMP4B, CHMP4BP1, CHMP4C, CHP2,
CHPF, CHRNA5, CHST15, CHST2, CHST7, CHSY1, CITED2, CLDN11, CLDN19, CLDN3, CLDN4, CLIC1, CLIP3, CLMN, CLPTM1L, CLSTN3, CLTC, CLUH, CLYBL, CMPK1, CMTM3, CMTM4, CNDP2, CNIH3, CNMD,
CNN1, CNTFR, CNTNAP1, CNTNAP2, COBL, COL11A1, COL12A1, COL17A1, COL18A1, COL1A2, COL26A1, COL2A1, COL4A1, COL4A2, COL5A1, COL5A2, COL8A1, COL9A1, COLGALT1, COMMD4, COPG2, CORO1A, COTL1, COX7C, COXFA4,
CPE, CPNE1, CPT1A, CPT1C, CPZ, CR2, CRB2, CREB3L2, CREB3L4, CREB5, CRIM1, CRLF1, CSE1L, CSNK1E, CSNK2A1, CSNK2A3, CSRP1, CSRP2, CSTF1, CTCFL, CTDSPL, CTNNA2, CTNNBL1, CTNND2, CTPS1,
CTPS2, CTSF, CTSH, CTTN, CUEDC1, CUL1, CXCL1, CXCL2, CXCL3, CXCL5, CXCL6, CXXC5, CYB5B, CYP2S1, CYP2U1, DAB2, DARS1, DARS2, DBN1, DBP, DCLK1, DCPH1, DCTPP1, DDAH1, DDX17,
DDX21, DDX24, DDX27, DDX3Y, DDX46, DENND2A, DENND2B, DENND3, DENND5B, DERA, DGAT2, DGKA, DGKZ, DHCR24, DHCR7, DHTKD1, DHX37, DIDO1, DKK3, DLAT, DLG5, DMKN, DMPK, DMXL1, DMXL2,
DNAAF9, DNAJC3, DNAJC5, DNALI1, DNHD1, DNLZ, DNMBP, DNMT1, DNMT3B, DNTTIP1, DOC2A, DOCK11, DOK4, DPEP1, DPEP3, DPH2, DPM1, DPP10, DPP6, DPYSL3, DR1, DRAM1, DSE, DTD1, DTWD2,
DTX2, DTX3, DUS1L, DUSP16, DUSP2, DUSP5, DYNC1I1, DYNC2I1, DYNLRB1, EBNA1BP2, ECE1, ECHDC1, ECHDC3, ECPAS, EDN1, EEF1A1, EEF1A1P5, EEF1AKMT3, EEF2K, EFNA3, EFNB2, EFS, EGLN3, EGR2, EGR3,
EHD1, EI24, EIF1B, EIF2S2, EIF3E, EIF3L, EIF4B, EIF4G1, EIF6, ELFN2, ELK3, ELL2, ELMO1, ELN, ELOA, EMC10, EMD, EMG1, EMP1, EMP2, EMP3, ENC1, ENOPH1, ENPP1, ENSA,
ENY2, EOGT, EPAS1, EPB41, EPHA2, EPHA4, EPHA8, EPHX1, EPHX2, EPM2AIP1, EPOR, EPS8L1, ERMP1, ESAM, ESPN, ESRRA, ETS1, ETV4, ETV5, ETV6, EVA1B, EVI5L, EXOC4, EXT1, EXTL3,
EZH1, EZH2, EZR, F10, F2RL1, F3, FABP5, FABP5P3, FADD, FAH, FAM107A, FAM167B, FAM171A1, FAM174B, FAM20A, FAM219A, FAM3C, FAM89B, FARSB, FASTKD2, FASTKD4, FAT1, FAT4, FAXDC2, FBLIM1,
FBLN1, FBN1, FBN2, FBXL14, FBXL18, FBXO25, FBXO41, FBXO7, FBXW11, FBXW2, FBXW4, FCGBP, FDFT1, FDPS, FDXR, FEZ1, FGF1, FGF11, FGF19, FGF2, FGFR1, FGFR2, FGFRL1, FHIP2B, FHL1,
FHOD3, FIGNL2, FILIP1, FKBP10, FKBP14, FKRP, FLI1, FLNA, FLNB, FMNL2, FN1, FNBP1, FNDC3B, FNDC4, FOSL1, FOXA3, FOXC1, FOXD1, FOXH1, FOXI3, FOXK1, FOXL2, FOXM1, FOXO1, FOXP4,
FRAS1, FRAT2, FREM2, FRMD4A, FRMD6, FRY, FSCN1, FSD1, FST, FURIN, FUT4, FUT9, FXR1, FXYD1, FXYD6, FXYD6P3, G6PD, GAA, GABRB3, GABRP, GADD45A, GADD45G, GALNT1, GALNT10, GALNT12,
GALNT17, GALNT18, GALNT2, GALNT3, GALNT7, GARIN1B, GART, GAS2L1, GATA3, GATM, GBX2, GCAT, GCNT1, GCNT4, GDF3, GDPD2, GDPD5, GEM, GFUS, GGT1, GGT2P, GGT3P, GGTLC1, GGTLC2, GGTLC3,
GID8, GINS1, GIT1, GJA1, GJA3, GLB1L3, GLI3, GLIPR1, GLIPR1L1, GLO1, GLRX3, GLTP, GLUL, GMPPA, GMPR, GMPS, GNA12, GNA14, GNAL, GNAS, GNAZ, GNB4, GNG11, GNG12, GNPTAB,
GOLGB1, GOLIM4, GOLPH3L, GOT2, GPC2, GPC3, GPC4, GPC6, GPR153, GPR176, GPRIN2, GRB10, GREB1L, GREM1, GRHL2, GRID2, GRIN2A, GRM3, GRN, GRWD1, GSN, GSR, GSS, GSTO2, GTF2E1,
GTF2I, GTF3A, GUCA1B, GUCD1, H1-10, H1-2, H2AC4, H2AC8, H2BC13, H6PD, HACD1, HAPLN3, HCK, HCN1, HDAC5, HDAC7, HDAC9, HDLBP, HECTD1, HEG1, HELLS, HEPH, HERPUD1, HEY1, HEYL,
HHLA1, HID1, HIF1A, HK1, HLA-DOA, HLTF, HM13, HMGA2, HMGB2, HMOX1, HMOX2, HNRNPH3, HNRNPL, HNRNPU, HOOK1, HPCAL1, HPGD, HPN, HPS3, HPS4, HRAS, HRC, HS3ST5, HSP90B1, HSP90B2P,
HSPA12B, HSPA2, HSPA5, HSPA9, HSPB1, HSPBP1, HSPH1, HTT, HYOU1, IARS1, ICA1, ICAM1, ID2, IDE, IDH3A, IDH3B, IDO1, IER3, IFFO2, IFRD2, IFT140, IGF1R, IGF2BP3, IGFBP3, IGFBP4,
IGFBP7, IGFBPL1, IGLON5, IGSF1, IKBIP, IKBKE, IL12RB2, IL13RA1, IL17RA, IL4R, IL6R, IL6ST, IMP3, INO80D, INPP5D, INSIG1, INSR, INTS1, INTS6, IPMK, IQGAP1, IQSEC2, IRAG1, IRAK1, IRF2BPL,
IRX3, IRX4, ISCU, ISLR2, ITGA1, ITGA11, ITGA3, ITGA5, ITGA6, ITGAV, ITGB1, ITGB8, ITM2B, ITM2C, ITPRID2, JAG1, JAK1, JAK2, JAM2, JARID2, JPH1, JPH2, JPH4, JPT1, JUN,
KANK1, KANSL1L, KATNAL2, KATNB1, KAZALD1, KCNA1, KCNAB2, KCNAB3, KCNC3, KCND2, KCNF1, KCNG1, KCNG3, KCNH2, KCNH8, KCNK1, KCNK12, KCNN1, KDM3A, KDM4B, KDM5B, KDM6B, KDSR, KEL, KHDRBS2,
KHDRBS3, KIAA1217, KIF1C, KIF21A, KIF23, KIF26A, KIF3B, KIF5A, KIFC3, KIRREL1, KIZ, KLF13, KLF15, KLF5, KLF7, KLF8, KLK10, KLK7, KMT2E, KMT5C, KPNB1, KRT18, KRT19, KRT7, KRT8,
L1CAM, LAMA1, LAMA4, LAMC1, LARGE2, LARP7, LASP1, LCP1, LCTL, LDHB, LDHD, LDLR, LDLRAD4, LEF1, LEO1, LEPROT, LGALS3BP, LGI4, LGR4, LHFPL4, LHPP, LIMD2, LIMS1, LIN28A, LIPA,
LLGL1, LMAN1, LMAN2, LMBR1, LMNB1, LMX1B, LOX, LOXL1, LRATD1, LRFN5, LRIG1, LRIG2, LRP10, LRP11, LRP2, LRP4, LRP8, LRRC59, LRRC61, LRRC75A, LRRC8A, LRRFIP1, LRRN1, LRRN2, LSS,
LTA4H, LTBP2, LTBP4, LUC7L3, LUZP2, LY6E, LY75, LY75-CD302, LYN, LYPLA2, LZTS1, LZTS3, MACC1, MACF1, MACO1, MACROD1, MADCAM1, MAF, MAFG, MAGEA10, MAGEA11, MAGEA3, MAGEA4, MAGEA6, MAGEA8,
MAGEA9, MAGEA9B, MAK16, MAMDC2, MAML2, MANBA, MAOB, MAP2, MAP2K3, MAP3K20, MAP4, MAP7, MAPK8IP3, MAPRE1, MATN3, MAVS, MB21D2, MBOAT1, MCAM, MCC, MCM3AP, MCM4, MCOLN3, MDFI, MDFIC,
MDM2, MDN1, MED14, MED15, MED22, MEDAG, MEGF10, MEIOB, MEIOC, MFAP3L, MFAP5, MFNG, MGAT5, MIA3, MICA, MICAL2, MICALL1, MICB, MICOS10, MIMS2, MLEC, MLH1, MLLT11, MLXIP, MMP14,
MMP16, MMP2, MMP9, MOCS2, MORN4, MOV10, MOXD1, MPDZ, MPI, MPV17L2, MRC2, MRGBP, MRGPRF, MRPL32, MSI2, MSL1, MSN, MSRB3, MTA3, MTF2, MTG1, MTMR9, MTX3, MVD, MVP,
MX1, MX2, MYADM, MYB, MYBL2, MYCBPAP, MYCL, MYCLP1, MYH9, MYL12A, MYL12B, MYL6, MYL7, MYL9, MYLIP, MYO10, MYO1E, MYO5B, MYO9B, MYOCD, MYOF, MYORG, N4BP2L1, NAA10, NAA15,
NAA40, NAA50, NAALADL1, NABP1, NACC2, NANOG, NANOGP1, NANOGP8, NAP1L3, NAP1L4, NARS1, NAV3, NCAPG2, NCK2, NCLN, NCOA5, NCOA6, NCS1, NDRG2, NDST1, NDUFA9, NEB, NECAB1, NECAB2, NECTIN3,
NEDD4, NEK6, NEK9, NELFCD, NELL2, NETO1, NETO2, NEURL1B, NFASC, NFATC4, NFE2L1, NFE2L2, NGFR, NHSL1, NHSL2, NIBAN2, NID1, NINL, NIPBL, NIPSNAP1, NKX1-2, NLGN1, NLRX1, NME1, NMNAT2,
NMU, NNAT, NOCT, NOL4L, NOL6, NOP14, NOP16, NOP2, NOP53, NOS1, NOX4, NPAS1, NPLOC4, NPPB, NPTN, NPTX1, NQO1, NR1D2, NR3C1, NR5A2, NRCAM, NRIP1, NRP2, NRXN1, NSDHL,
NSUN2, NSUN7, NT5C2, NT5M, NTNG1, NUCLEOLIN, NUDC, NUDT15, NUDT16, NUDT22, NUP88, NUTF2, NXF1, NYNRIN, OAT, OBSL1, OCIAD2, OFD1, OGA, OGFRL1, OGT, OLFM2, OLIG3, OPCML, OSBPL3,
OSBPL6, OSTF1, OTUD7A, OTX2, OVOL2, P3H2, P4HA1, P4HTM, PA2G4, PABPC1L, PACSIN2, PADI3, PAH, PAIP2B, PAK1, PAK1IP1, PALD1, PALLD, PAN2, PAOX, PAPLN, PARL, PARM1, PARP4, PARVA,
PATJ, PAX7, PAXIP1, PBX1, PCCA, PCDH11X, PCDH11Y, PCDH18, PCDHAC2, PCDHB15, PCDHB2, PCDHGA10, PCED1A, PCF11, PCMT1, PCNX3, PCSK1, PCSK7, PCSK9, PCYT2, PDCD4, PDE2A, PDE3A, PDGFB, PDGFC,
PDGFRB, PDIA4, PDK3, PDLIM5, PDLIM7, PDP1, PDZRN3, PEA15, PEAR1, PEG10, PER3, PERP, PEX3, PFKM, PFN1, PGAM2, PGAM5, PGAP6, PGF, PGGHG, PGK1, PGPEP1, PHC1, PHC2, PHF21A,
PHF21B, PHLDA3, PHYH, PIDD1, PIEZO1, PIGT, PIM1, PKIG, PLA2G2A, PLA2G4C, PLA2G6, PLAA, PLAAT5, PLAU, PLAUR, PLCB3, PLCD3, PLCG2, PLCL2, PLD1, PLD3, PLEC, PLEKHA4, PLEKHB1, PLEKHO2,
PLIN4, PLK2, PLP1, PLPP1, PLPP3, PLXDC2, PLXND1, PMEL, PNCK, PNISR, PNMA2, PNMA3, PNMA8A, PNP, PNRC1, PODXL, POFUT1, POLI, POLR1B, POLR1G, POLR2G, POMT2, PPA1, PPARA, PPIB,
PPM1G, PPM1J, PPM1N, PPME1, PPP1CA, PPP1R16B, PPP1R17, PPP1R18, PPP1R1A, PPP1R3E, PPP1R3F, PPP2R1B, PPP2R2B, PPP3R1, PPP4R1, PRDM1, PRDX6, PRICKLE1, PRKAA2, PRKCB, PRKCG, PRKD3, PRKG1, PRMT2, PRMT7,
PRNP, PRODH, PROM2, PRPF19, PRR13, PRSS16, PRSS23, PRX, PSMA5, PSMA7, PSMC2, PSMD12, PSMD14, PSMD2, PSMD3, PSME3, PSME4, PSPH, PTAR1, PTBP3, PTGES2, PTGIS, PTMA, PTMS, PTN,
PTPN1, PTPN14, PTPN5, PTPRA, PTPRB, PTPRF, PTPRM, PURB, PUS1, PVALB, PWWP2B, PXDN, PXN, PXYLP1, PYCR2, PYGM, QKI, QPRT, QSER1, RAB13, RAB15, RAB25, RAB2B, RAB31, RAB35,
RAB37, RAB4A, RAB5C, RAB5IF, RAB6B, RABGAP1, RABGAP1L, RAD23A, RAD50, RAF1, RAI1, RAI14, RALGAPB, RALGPS1, RALY, RANGAP1, RAP1GAP2, RAPGEF1, RARG, RARRES2, RASA3, RASAL2, RASGRP4, RASL10B, RB1,
RBBP9, RBM17, RBM3, RBM38, RBMS2, RBMX, RBPMS2, REEP4, RET, REXO2, RFK, RFLNB, RFWD3, RFX5, RGL1, RGL3, RGMA, RGS10, RHBDL3, RHOB, RHOC, RIMKLA, RIMS3, RIMS4, RIN3,
RIOX2, RIPOR1, RMND5B, RNASEH1, RNASET2, RND1, RND2, RNF114, RNF144B, RNF187, RNF207, RNF4, RNPEP, ROCK2, ROR2, RORA, RPF2, RPL13A, RPL15, RPL22, RPL36A, RPL36AL, RPL39, RPL39L, RPN2,
RPRM, RPS23, RPS27, RPS27L, RPS3A, RPS6, RRBP1, RRM2, RRP36, RSU1, RTL5, RTN3, RTN4, RUFY1, RUSF1, RUVBL1, RYR1, S100A10, S100A11, S100A16, S100A4, S100A6, SACK1D, SACM1L, SACS,
SAFB2, SALL2, SAMD4A, SAR1B, SARDH, SASH1, SATB1, SATB2, SCAF8, SCAND1, SCARF1, SCARF2, SCG2, SCG5, SCNN1A, SCPEP1, SCRN1, SDC1, SDCBP, SDK1, SEC14L1, SEC14L4, SEC14L5, SEC22B, SEC23IP,
SEC61A1, SEL1L3, SELENOW, SEMA3A, SEMA3C, SEMA4A, SEMA4D, SEMA5B, SEMA6A, SEMA6D, SEMA7A, SEPHS1, SERINC3, SERPINA5, SERPINB1, SERPINB9, SERPINE1, SERPINE2, SERPINH1, SESN1, SESN2, SETD3, SETD4, SETD7, SEZ6L2,
SF3B1, SFN, SFRP1, SFXN1, SH2B3, SH2D4A, SH3GL1, SH3GL2, SHANK3, SHB, SHROOM4, SINHCAF, SIPA1, SIPA1L2, SIRT1, SIX3, SIX5, SKA3, SKIDA1, SLBP, SLC12A4, SLC13A3, SLC13A4, SLC15A4, SLC16A1,
SLC16A12, SLC16A9, SLC17A7, SLC17A9, SLC1A4, SLC22A17, SLC22A23, SLC22A3, SLC25A27, SLC25A42, SLC2A14, SLC2A3, SLC30A3, SLC35F2, SLC35G2, SLC38A10, SLC38A4, SLC3A2, SLC44A2, SLC44A4, SLC52A3, SLC6A15, SLC7A14, SLC7A3, SLC8A2,
SLC9A5, SLFN12, SLFN12L, SLIRP, SLITRK1, SMAD3, SMARCA2, SMG5, SMIM13, SMIM24, SMIM26, SMNDC1, SMOC2, SMS, SMYD2, SNAP23, SNAPC1, SNCB, SNRPB, SNX25, SNX9, SOCS2, SOD3, SORBS2, SORCS1,
SORCS2, SORL1, SOWAHC, SOX12, SOX14, SOX2, SOX21, SOX3, SPARC, SPART, SPATA18, SPATA2, SPATS2L, SPIRE1, SPON1, SPP1, SPRED2, SPRY1, SPRY2, SPRY3, SPSB4, SPTB, SRC, SRCIN1, SRM,
SRPX, SRRM2, SRRM3, SRSF5, SRXN1, SS18, SSBP2, SSH1, SSH2, SSR3, ST6GAL1, STAG2, STAT1, STAT5B, STAU1, STC1, STEAP3, STK10, STMN3, STOM, STON1, STON1-GTF2A1L, STON2, SUCLA2, SUCLG2,
SUFU, SUGP2, SULF2, SURF6, SUSD2, SUSD4, SVIL, SYDE2, SYN3, SYNDIG1L, SYNJ2, SYS1, SYT12, SYT13, SYT4, SYT7, SYTL2, SYTL5, SZRD1, TAC3, TACC2, TACC3, TAF7, TAF9B, TAGLN2,
TANC1, TANGO2, TANGO6, TAP1, TBC1D16, TBC1D23, TBC1D32, TBCA, TBL2, TBX1, TCF3, TCF7L2, TCOF1, TCP1, TDRP, TEAD4, TEDC1, TEF, TEK, TENT5B, TERF1, TESK2, TESMIN, TET3, TEX10,
TFDP2, TFPI, TFRC, TGFB1, TGFB1I1, TGFB2, TGIF1, TGM2, TGOLN2, THBS2, THBS4, THNSL1, THTPA, TIE1, TIGAR, TIMM17A, TIMM8B, TIMMDC1, TIMP3, TIMP4, TJP1, TJP3, TKT, TLE1, TLE5,
TLK1, TLL2, TLN1, TLR4, TM7SF2, TM7SF3, TMCO4, TMED2, TMEM108, TMEM109, TMEM121B, TMEM125, TMEM130, TMEM143, TMEM151B, TMEM158, TMEM160, TMEM161A, TMEM165, TMEM177, TMEM200B, TMEM230, TMEM248, TMEM43, TMEM45A,
TMEM54, TMEM64, TMEM8B, TMOD3, TMPRSS13, TMPRSS2, TMSB10, TMSB15A, TMTC2, TMX1, TNFAIP2, TNFRSF10A, TNFRSF10B, TNFRSF10C, TNFRSF10D, TNFRSF11A, TNFRSF1A, TNFRSF21, TNFRSF8, TNK2, TNNI3, TNNT2, TNRC18, TNS1, TNXA,
TNXB, TOMM20, TOMM34, TOMM7, TOX, TOX3, TP53, TP53INP1, TP53RK, TPBGL, TPCN2, TPD52L2, TPM2, TPM3, TPTEP2-CSNK1E, TPX2, TRAF1, TRAF4, TRAF5, TRAM2, TRANK1, TRAPPC10, TRERF1, TRIB2, TRIM24,
TRIM45, TRIM54, TRIM6, TRIM65, TRIML2, TRIOBP, TRPC6, TRPM3, TSC22D1, TSGA10IP, TSHZ1, TSHZ3, TSPAN2, TSPAN6, TSPAN7, TSPOAP1, TSPYL5, TTC17, TTI1, TTLL6, TTPAL, TTYH1, TUBA1C, TUBB2A, TUBB2B,
TUBB3, TUBB4A, TUBB4B, TUBB6, TUG1, TULP1, TUSC2, TVP23A, TYMS, UBE2C, UBE2L6, UCHL3, UCKL1, UFD1, UGGT1, UGP2, UGT3A1, UGT3A2, UGT8, UHRF1, UNC5B, UNC80, UPP1, URB2, URM1,
UROD, USB1, USF2, USP14, USP15, USP25, USP53, UTF1, UTP4, UTRN, UTY, UXS1, VANGL1, VARS1, VASN, VAT1L, VCAN, VCL, VCP, VEGFA, VGLL3, VIM, VIPR1, VIPR2, VLDLR,
VOPP1, VSIG10, VWA2, VWCE, VWDE, WDHD1, WDR4, WDR5B, WDR72, WDR77, WDR82, WEE1, WFIKKN1, WIPF3, WNK4, WSB1, XKR5, XPO6, YBX2, YPEL1, YPEL4, YPEL5, YTHDF1, YWHAB, YWHAH,
YWHAQ, ZBTB12, ZBTB5, ZBTB8A, ZC3H15, ZC3H6, ZC3HAV1, ZCCHC12, ZCCHC18, ZCCHC3, ZDHHC16, ZDHHC9, ZEB1, ZEB2, ZFAND5, ZFHX2, ZFP36L2, ZFR2, ZGPAT, ZHX3, ZIC1, ZIC2, ZIC3, ZIC5, ZKSCAN8,
ZMAT1, ZMAT2, ZMAT3, ZMAT4, ZMPSTE24, ZMYM2, ZMYM3, ZNF185, ZNF217, ZNF329, ZNF354C, ZNF397, ZNF423, ZNF532, ZNF608, ZNF629, ZNF667, ZNF697, ZNF711, ZNF740, ZNFX1, ZP3, ZSCAN2, ZWILCH, ZWINT
